# intestinal iron absorption

Organism: Homo sapiens
Source: Gene Ontology annotations
Aspect: biological process
Evidence codes: IEA electronic annotation; ISS sequence or structural similarity

A process in which iron is taken up from the contents of the intestine.

Genes annotated directly (1):
- HEPH (hephaestin): involved in, ISS; IEA

Identifier: GO:0160179
Parent terms: is a intestinal absorption
